# alkylglycerone-phosphate synthase activity

Organism: Drosophila melanogaster
Source: Gene Ontology annotations
Aspect: molecular function
Evidence codes: IBA biological aspect of ancestor; IEA electronic annotation; ISS sequence or structural similarity

Catalysis of the reaction: 1-acyl-glycerone 3-phosphate + a long-chain alcohol = 1-alkyl-glycerone 3-phosphate + a long-chain acid anion.

Genes annotated directly (1):
- Agps (Alkylglycerone phosphate synthase): enables, IEA; ISS; IBA; ISS PMID:22758915

Identifier: GO:0008609
Parent terms: is a transferase activity, transferring alkyl or aryl (other than methyl) groups
